# Exc L2-3 Rorb Ptpn3 (id:198)

Organism: Homo sapiens
Source: Enrichr library HuBMAP ASCT plus B augmented w RNAseq Coexpression
Set type: marker genes of a cell type
Resource: https://hubmapconsortium.github.io/ccf-asct-reporter/

Genes (97):
ACTL6B, ADCYAP1R1, ADGRB3, AMER2, AQP4, ASTN1, ATCAY, ATP1B2, ATP2B3, ATRNL1, CA10, CADM2, CADPS, CLVS2, CNTN1, CNTN2, CSRNP3, CTNNA2, DDX25, DGKB, DIRAS2, DLG2, ELAVL3, ELAVL4, FAM124A,
FRRS1L, FUT9, GABRA1, GABRB3, GABRG1, GABRG2, GAP43, GFAP, GPM6B, GRIA2, GRIA4, GRID2, GRIK2, GRM1, GRM3, GRM5, GRM7, HTR5A, KCNC2, KCNJ9, KCTD8, LRRC4C, LRRTM3, LSAMP, MAGI2,
MMD2, MYT1L, NCAN, NOL4, NRXN1, NXPH1, OLFM3, OPCML, PAK3, PAK5, PEX5L, PLP1, PLPPR4, PNMA2, PPFIA2, RAB3C, RBFOX1, RIMS2, RORB, SCN2A, SCN3B, SH3GL2, SLC17A6, SLC1A2, SLC35F1,
SLITRK1, SNAP25, SNAP91, SRRM4, ST8SIA3, STMN4, STXBP5L, SVOP, SYP, SYT4, TCEAL2, TCEAL5, TCEAL6, TMEM130, TMEM151B, TMEM196, TRPM3, UNC79, VSTM2A, VSTM2B, WDR17, ZNF536
